spondyloepiphyseal dysplasia with congenital joint dislocations
Homo sapiens, GenCC gene-disease validity submissions

Identifier: MONDO:0007738

Genes (1):
- CHST3 (carbohydrate sulfotransferase 3): definitive (autosomal recessive, ClinGen) PMID:15215498 PMID:18513679; strong (autosomal recessive, Labcorp Genetics (formerly Invitae)) PMID:2272425 PMID:11696535; supportive (autosomal recessive, Orphanet) PMID:20830804 PMID:21882400; definitive (autosomal recessive, G2P) PMID:112567 PMID:15098240
